TBK1 (TANK binding kinase 1)
Homo sapiens, KEA3, Cheng.PPI library

Content: binding partners compiled by Cheng and colleagues

Interacting proteins (97):
OPTN PELI1 TXLNA TAX1BP1 FXR2 TCP1 TRAF3 ATP5F1A TNFAIP3 TUBB RPS8 PROS1 IRF5 LDHB RPL11 RPS5 HERC2 CUL1 ANKRD28 TLR4 NONO REL GAPDH LETM1 IKBKG
MAP1LC3B LGALS3BP NEDD4 TUBB4A NCK1 RELA CCT2 STAT6 TICAM1 DDX3X CDC37 TBKBP1 IRF3 PPP6R2 CCT4 RPS18 NCOA2 NFKB1 TNIP1 CCT6A HSPA8 SFPQ MIB1 IKBKE CALM1
HSP90AA1 TNF CCT3 CCT5 IKBKB PPP6C TRIM27 CALCOCO2 SKP1 RUVBL2 MTPAP XIAP TRAF2 MAVS STX11 SIKE1 RPLP0P6 HSP90AB1 RPL13 CDC42BPG MIB2 TLR9 RPL7 NFKBIA TUBA3C
RUVBL1 TLR3 BTRC DTX4 IRF7 HSPA5 TRAIP TXLNG ATG9A CCT8 RB1CC1 RBBP5 HNRNPM BCL7B CCT7 NLRP4 PPP6R1 FGFR2 AZI2 STING1 TANK CYLD
